pseudopodium organization
Mus musculus, Gene Ontology annotations

A process that is carried out at the cellular level which results in the assembly, arrangement of constituent parts, or disassembly of a pseudopodium, a temporary protrusion or retractile process of a cell, associated with cellular movement.

Identifier: GO:0031268
Synonyms: pseudopodium organisation
Parent terms: is a plasma membrane bounded cell projection organization
Child terms with annotated genes: pseudopodium assembly (3); pseudopodium retraction (1)
Aspect: biological process
Evidence codes: IEA electronic annotation; ISO sequence orthology; ISS sequence or structural similarity

Genes annotated directly (1):
- Rab25 (RAB25, member RAS oncogene family): involved in, ISS; IEA; ISO

Further genes annotated to more specific terms (4):
- Ccl5 (C-C motif chemokine ligand 5)
- Klhl41 (kelch-like 41)
- Septin7 (septin 7)
- Srgap2 (SLIT-ROBO Rho GTPase activating protein 2)
